# m2 part of substantia nigra compacta

Organism: Mus musculus
Source: Enrichr library Allen Brain Atlas
Set type: genes expressed above or below the brain average in a brain structure
Resource: http://www.brain-map.org/

Up-regulated or higher (301):
Vwce, Foxf1, Gpsm1, Etfdh, Eno4, Vill, Kcns3, Tle2, Galnt5, En1, Llph, SLCO1B3, Bet1l, Clec4d, Cdv3, Arrdc1, Fscn3, Atp6v1g1, Bpifb6, Pcbd1, Gsdme, Chrnb3, Spn, Lrrc3b, Haus6,
Rbms3, Fam184a, Zfp711, Unc13c, Tspo2, TPD52L3, Efcab5, Slc18a2, Rps6ka6, Nup42, Aldh1a1, Gpr55, Ndufab1, Hsdl1, Ube3d, Anxa1, ZNF395, Camsap1, Adcy7, Styxl1, Adamts1, Nrg4, Reep4, Nudcd2, Slc7a6,
Surf2, Surf6, Osbpl11, Pign, Snu13, Ptpru, Agmat, Prr11, Mageb16, Zdhhc2, Cd200r1, Os9, Npff, Shd, Tfpi, Tnni3k, Chrna3, Palmd, C14ORF39, Prdx2, Vash2, Slc6a16, Sncaip, Dennd1b, Gabrp,
Zfp354a, Ccdc63, Pard6a, Sgca, Iapp, Gimap6, Gjd3, Il13ra1, Timcc, Pbx3, Rtn4ip1, C11ORF86, Serpinb2, Aspn, Sftpd, Iqcj, Tmem38b, Mtrr, Fgf3, Retsat, Sv2c, Pdcd1, Sox21, Areg, Zfp618,
Pcnx3, Ppl, Ntn1, Frmd4b, Chrm5, Cadps2, Tab3, Zfp14, Isoc1, Nrip3, Gch1, Npas1, Pax5, Fam199x, Slc4a9, Ntf3, Art4, Spsb2, Pbxip1, Ptger2, Atg7, Gsto1, Spem1, Ntsr1, Guca2b,
Hoxc11, Shc1, Ddc, Rraga, Cacna2d2, Isl2, CSHL1, C14ORF2, Icam4, Abcc12, Dppa4, Rccd1, Gucy2c, Tmem132c, Clcn6, Aldh1l1, Bnip2, Tsks, Ube2g2, C10ORF88, Magi3, Plpp5, Pla1a, Maoa, Tacr3,
Kcnk5, C12ORF5, Ptprt, Sema3f, Ttc12, Igf2, Nkg7, Pip, Upk3a, Akr1b1, Tnfrsf17, Sec23a, Klkb1, Wasf3, Ldoc1, Pitrm1, Asb11, Fgl2, Lsm5, F13b, Foxa1, C19ORF38, Parm1, LOC81691, Sdc2,
Syde1, Slc46a2, Mpo, Chrna5, Pms1, Elovl6, Trp53i13, Tmem65, Isg20, Lix1, Vat1, Kif3a, Nkain3, L1cam, Fcrl5, Thbs1, Decr1, Drd2, Ifrd2, Cadm2, Pglyrp1, Apba1, LOC100129520, Cyp11a1, Igfals,
Lama5, Bend5, Fbxl4, DYNLT1, Eml2, Golt1b, Dppa5a, Lrfn3, Galk1, Vmo1, Cngb3, Ctps1, Ankrd34b, Eddm3b, Or52b4, ZNF707, Igsf10, Lbh, P2ry10, Arsk, Hmgcs2, Kank4, Gp6, C7ORF34, Fermt2,
Abca1, Cpne1, Pabpc4l, Rida, Crybb2, Kcnd3, Wdr72, Cdc6, Slc6a3, Cmbl, Mogs, Mocs3, Pttg1, Lipt1, KIAA0020, Gfra1, Cast, Rfwd3, Tnfsf14, Mpv17l2, Atic, Fchsd1, Cftr, CYP2F1, Rpp30,
Gpr65, Mphosph9, Vsx1, Vma12, Coxfa4l2, Col24a1, Mageh1, Ccn1, Nkain4, Spats2l, Ttc23l, Slitrk4, Ahnak, Golt1a, Zbtb41, Nox3, Eef1e1, Or4b1, Exd1, Rbm17, Spag1, Bud23, Wdr25, Trpc6, P2rx3,
Lrrc69, Pirb, St6galnac1, Awat2, Ugt2a3, Slc1a4, Rab8a, Letmd1, Chtf18, Trim39, Klhl1, Lair1, Opn1mw, Slain2, Chrna4, Or4q3, Fnip2, Mgp, Lss, Pxmp4, Slc10a4, Cdca7, Cfh, Tspan6, Atp2a3,
Mfng

Down-regulated or lower (300):
Abtb1, Acap3, Acvr2a, Adam11, Adcy8, Adgrg4, Adrm1, Amt, Ankrd35, Ar, Arhgap20, Arid5a, Armc1, Atf5, Atg14, Axin2, B3gnt7, Barx2, Bcorl1, Bicc1, Boc, Btbd3, C1QTNF9B, C2ORF57, C6ORF15,
C7ORF25, C7ORF26, C9ORF40, Camk1g, Camk2a, Carmil2, Ccdc121, Ccdc57, Ccdc90b, Cd72, Cdc26, Cdca8, Cdhr2, Cenph, Cep57, Cfap52, Chst8, Cklf, Clec4g, Clock, Cnot8, Cntn3, Cntnap3, Col27a1, Col5a3,
Cpa3, Cradd, Crim1, Cspp1, Cxcr4, Cyb5r2, Cyb5r4, Cybb, Cyld, Dbx2, Ddx6, DEFB116, Hrh2, Dhx29, Disp3, Dlg5, Dpy19l1, Dtwd1, Dusp18, Dync2i1, Ebf1, Eef2kmt, Egln1, Egr4, Eif4ebp3,
Ell2, Ep300, Erbin, Exoc5, Exoc8, Farp1, Fbxo42, Fibcd1, Fjx1, Fmr1, Fndc3b, Fras1, G2e3, Gabrg3, Galc, Gas2l1, Gas2l3, Gemin7, Glipr2, Golga2, Golga7b, Gon4l, Gpr35, Gpsm3, Greb1l,
Grm6, Grm7, Gstm2, Gtf2h3, Hebp2, Helz, Hivep3, Hnrnpf, Hscb, Hsd17b14, Hspa12b, Id2, Ift88, Il1rapl1, Ing2, Ints11, Iqcg, Isx, Itpripl2, Ivns1abp, Izumo1, Jak2, Jpt2, Kcnf1, Kcnk7,
Kctd20, Kdm6a, Khsrp, Krt84, Lbr, Lcn10, Lefty2, Lipt2, Lmnb1, LOC102288414, LOC730159, Lrrtm1, Map3k5, Mbd2, Mcm4, Mdga2, Med1, Mfsd12, Mgat4b, Mier3, Mindy1, Morc3, Mphosph10, Msgn1, Mxd1,
Mxd3, Myh9, Myo9b, Neto1, Nhs, Notch4, Npvf, Npy2r, Nt5c, Nt5dc3, Ntaq1, Nudt22, Nup107, Nup153, Odf2, Orc2, Osbpl1a, Otof, P3h3, Palm3, Pag1, Pard6b, Pcdh7, Pdp1, Pdx1,
Pex11a, Pex11b, Phf6, Pigm, Pkp2, Pla2g2f, Plin1, Plk5, Pnma3, Polq, Polr2g, Ppargc1b, Ppil1, Ppp1r15b, Ppp3ca, Ppy, Prdm10, Prex2, Prkx, Prpf38b, Prss21, Psmd8, Psme3ip1, Ptk6, Pttg1ip,
Ralgapb, Rbfox1, Rbm15, Rbmx, Reln, Rev3l, Rfc5, Rfx3, Rfxank, Rgs4, Rhot1, Rnf19b, Rnf41, Rprm, Rspo3, Rtl5, Runx1, Sec24d, Selenon, Sema3d, Serac1, Sergef, Setdb1, Sh3pxd2a, Sh3rf3,
Shc4, Siral2, Slc12a4, Slc40a1, Slc5a9, Slc71a2, Slc7a7, Sltm, Smad1, Smagp, Smtnl2, Smurf2, Snx33, Spata20, Spock1, Stk32b, Stom, STRA13, Stra8, Stxbp4, Stxbp5l, Styxl2, Sumo3, Taar5, Taf12,
Tapt1, Tbc1d21, Tbk1, Tctn2, Tesk1, Tex22, Tfap2b, Thrb, Thsd7b, Tm2d2, Tmed5, Tmem114, Tmem209, Tmem44, Tmem52, Tmem67, Tmem89, Tnfaip8, Tomm34, Trim11, Trip6, Trpc7, Tsen34, Ttll8, Tubgcp4,
Tubgcp6, Ubl4a, Uhrf2, Usp36, Utrn, Wdr54, Wfikkn1, Wnt16, Xrra1, Yipf3, Zbtb7c, Zcchc3, Zdhhc21, Zdhhc23, Zfp428, Zfp451, Zfp609, Zfp628, Zfp652, Zfp697, Zfp771, Zfp786, Zfp804a, Zfp90, ZNF251
